SRP-dependent cotranslational protein targeting to membrane, translocation
Escherichia coli K-12, Gene Ontology annotations

The process during cotranslational membrane targeting wherein proteins move across a membrane. SRP and its receptor initiate the transfer of the nascent chain across the endoplasmic reticulum (ER) membrane; they then dissociate from the chain, which is transferred to a set of transmembrane proteins, collectively called the translocon. Once the nascent chain translocon complex is assembled, the elongating chain passes directly from the large ribosomal subunit into the centers of the translocon, a protein-lined channel within the membrane. The growing chain is never exposed to the cytosol and does not fold until it reaches the ER lumen.

Identifier: GO:0006616
Synonyms: SRP-dependent cotranslational membrane targeting, translocation; SRP-dependent cotranslational protein-membrane targeting, translocation; translocation during SRP-dependent cotranslational protein targeting to membrane
Parent terms: is a intracellular protein transmembrane transport; part of SRP-dependent cotranslational protein targeting to membrane
Aspect: biological process
Evidence codes: IBA biological aspect of ancestor; IDA direct assay

Genes annotated directly (3):
- secE (Sec translocon subunit SecE): acts upstream of or within, IDA PMID:10397756; IDA PMID:9564033
- secG (Sec translocon subunit SecG): acts upstream of or within, IDA PMID:10397756; IDA PMID:9564033
- secY (Sec translocon subunit SecY): acts upstream of or within, IDA PMID:10397756; IDA PMID:9564033 | involved in, IBA
